Organism: Homo sapiens
Source: Harmonizome dataset GeneRIF Biological Term Annotations
Set type: biological term
Association: gene-biological term associations from literature-supported statements describing functions of genes
Measurement: association by literature curation

Genes (86):
- ABCB1 (ATP binding cassette subfamily B member 1)
- ADIPOQ (adiponectin, C1Q and collagen domain containing)
- ADM (adrenomedullin)
- ALDH3A1 (aldehyde dehydrogenase 3 family member A1)
- ALPL (alkaline phosphatase, biomineralization associated)
- ANXA1 (annexin A1)
- BDNF (brain derived neurotrophic factor)
- CASP8 (caspase 8)
- CCL2 (C-C motif chemokine ligand 2)
- CD14 (CD14 molecule)
- CD4 (CD4 molecule)
- CD44 (CD44 molecule (IN blood group))
- CHGA (chromogranin A)
- COMT (catechol-O-methyltransferase)
- CRP (C-reactive protein)
- CST3 (cystatin C)
- CXCL8 (C-X-C motif chemokine ligand 8)
- CYP1A2 (cytochrome P450 family 1 subfamily A member 2)
- DEFB1 (defensin beta 1)
- DMBT1 (deleted in malignant brain tumors 1)
- DSG1 (desmoglein 1)
- EGF (epidermal growth factor)
- EGFR (epidermal growth factor receptor)
- ELAVL1 (ELAV like RNA binding protein 1)
- ERBB2 (erb-b2 receptor tyrosine kinase 2)
- F3 (coagulation factor III, tissue factor)
- FAS (Fas cell surface death receptor)
- FGF2 (fibroblast growth factor 2)
- FGFR1 (fibroblast growth factor receptor 1)
- FUCA1 (alpha-L-fucosidase 1)
- FUT2 (fucosyltransferase 2 (H blood group))
- FUT5 (fucosyltransferase 5)
- GHRL (ghrelin and obestatin prepropeptide)
- GLB1 (galactosidase beta 1)
- GOT1 (glutamic-oxaloacetic transaminase 1)
- HCRT (hypocretin neuropeptide precursor)
- HEXA (hexosaminidase subunit alpha)
- HEXB (hexosaminidase subunit beta)
- HNRNPD (heterogeneous nuclear ribonucleoprotein D)
- HSPD1 (heat shock protein family D (Hsp60) member 1)
- HTN1 (histatin 1)
- HTN3 (histatin 3)
- HTR2A (5-hydroxytryptamine receptor 2A)
- IFNG (interferon gamma)
- IGAD1 (immunoglobulin A (IgA) deficiency susceptibility 1)
- IL10 (interleukin 10)
- IL18 (interleukin 18)
- IL1B (interleukin 1 beta)
- IL2 (interleukin 2)
- IL4 (interleukin 4)
- IL6 (interleukin 6)
- IYD (iodotyrosine deiodinase)
- LACRT (lacritin)
- LCT (lactase)
- LEP (leptin)
- LTF (lactotransferrin)
- LYZ (lysozyme)
- MAN1A1 (mannosidase alpha class 1A member 1)
- MIR31 (microRNA 31)
- MMP2 (matrix metallopeptidase 2)
- MMP9 (matrix metallopeptidase 9)
- MUC1 (mucin 1, cell surface associated)
- MUC16 (mucin 16, cell surface associated)
- MUC19 (mucin 19, oligomeric (gene/pseudogene))
- MUC5B (mucin 5B, oligomeric mucus/gel-forming)
- MUC7 (mucin 7, secreted)
- NGF (nerve growth factor)
- NPPB (natriuretic peptide B)
- NPY2R (neuropeptide Y receptor Y2)
- PLAT (plasminogen activator, tissue type)
- PTH (parathyroid hormone)
- PYY (peptide YY)
- S100B (S100 calcium binding protein B)
- SNCA (synuclein alpha)
- SPRR3 (small proline rich protein 3)
- STATH (statherin)
- TFF3 (trefoil factor 3)
- TGM1 (transglutaminase 1)
- TGM2 (transglutaminase 2)
- TIMP1 (TIMP metallopeptidase inhibitor 1)
- TLR2 (toll like receptor 2)
- TMSB4X (thymosin beta 4 X-linked)
- TNF (tumor necrosis factor)
- TP53 (tumor protein p53)
- TSPO (translocator protein)
- TTR (transthyretin)

Set: saliva
A slightly alkaline secretion of water, mucin, protein, salts, and often a starch-splitting enzyme, as ptyalin, that is secreted into the mouth by salivary glands, lubricates ingested food, and often begins the breakdown of starches. (BRENDA Tissue and Enzyme Source Ontology, BTO_0001202)
